# PSMD5-AS1

Organism: Homo sapiens
Source: miEAA, NPInter mature

microRNAs (22):
- hsa-miR-299-3p
- hsa-miR-20b-3p
- hsa-miR-218-1-3p
- hsa-miR-5590-3p
- hsa-miR-340-5p
- hsa-miR-140-3p
- hsa-miR-519d-3p
- hsa-miR-106b-3p
- hsa-miR-106a-3p
- hsa-miR-526b-3p
- hsa-miR-103a-2-5p
- hsa-miR-497-3p
- hsa-miR-16-1-3p
- hsa-miR-503-3p
- hsa-miR-195-3p
- hsa-miR-6835-3p
- hsa-miR-93-3p
- hsa-miR-424-5p
- hsa-miR-382-5p
- hsa-miR-142-3p
- hsa-miR-361-3p
- hsa-miR-15b-5p
